Desloratadine
Homo sapiens, Harmonizome dataset HMDB Metabolites of Enzymes

Loratadine in which the ethoxycarbonyl group attached to the piperidine ring is replaced by hydrogen. The major metabolite of loratidine, desloratadine is an antihistamine which is used for the symptomatic relief of allergic conditions including rhinitis and chronic urticaria. It does not readily enter the central nervous system, so does not cause drowsiness. (Chemical Entities of Biological Interest Ontology, CHEBI_291342)

Link: http://www.hmdb.ca/metabolites/HMDB15102
Set type: metabolite
Association: protein-metabolite associations by manual literature curation
Measurement: association by literature curation

Genes (6):
CYP2C19, CYP2D6, CYP2C9, HRH1, CYP1A2, ABCB1
